# guanine transmembrane transporter activity (GO:0015208)

Organism: Homo sapiens
Source: miEAA, GO Annotations indirect mature

microRNAs (60):
- hsa-miR-548b-5p
- hsa-miR-215-3p
- hsa-miR-548ak
- hsa-miR-4731-5p
- hsa-miR-19a-5p
- hsa-miR-6083
- hsa-miR-548d-5p
- hsa-miR-186-3p
- hsa-miR-548ar-5p
- hsa-miR-6729-3p
- hsa-miR-548ay-5p
- hsa-miR-619-5p
- hsa-miR-548aq-5p
- hsa-miR-548i
- hsa-miR-365b-3p
- hsa-miR-548ap-5p
- hsa-miR-6793-3p
- hsa-miR-19b-2-5p
- hsa-miR-2052
- hsa-miR-6506-5p
- hsa-miR-574-5p
- hsa-miR-570-3p
- hsa-miR-548as-5p
- hsa-miR-5191
- hsa-miR-526b-5p
- hsa-miR-548o-5p
- hsa-miR-365a-3p
- hsa-miR-19b-1-5p
- hsa-miR-2113
- hsa-miR-124-3p
- hsa-miR-548j-5p
- hsa-miR-548ae-5p
- hsa-miR-5589-5p
- hsa-miR-548y
- hsa-miR-548h-5p
- hsa-miR-1248
- hsa-miR-4635
- hsa-miR-147a
- hsa-miR-5010-3p
- hsa-miR-6885-3p
- hsa-miR-548au-5p
- hsa-miR-5088-3p
- hsa-miR-6773-3p
- hsa-miR-5692a
- hsa-miR-3973
- hsa-miR-6818-5p
- hsa-miR-548ad-5p
- hsa-miR-548ab
- hsa-miR-548am-5p
- hsa-miR-4662a-3p
- hsa-miR-188-5p
- hsa-miR-4455
- hsa-miR-3688-5p
- hsa-miR-548w
- hsa-miR-548c-5p
- hsa-miR-559
- hsa-miR-6867-5p
- hsa-miR-548a-5p
- hsa-miR-6866-3p
- hsa-miR-548bb-5p
